# SPVR

Organism: Caenorhabditis elegans
Source: Alliance of Genome Resources curated wild-type expression

Sensory neuron of copulatory spicle in male, cilliated, open to outside at tip of spicule, of pedigree B_beta.rda.

Genes expressed here (8):
- sra-1 (Serpentine receptor class alpha-1): (Nematoda Life Stage, in situ reporter) PMID:7585938
- cho-1 (High-affinity choline transporter 1): (Nematoda Life Stage, in situ reporter) PMID:26705699
- sra-6 (Serpentine receptor class alpha-6): (Nematoda Life Stage, in situ reporter) PMID:7585938
- lgc-35 (Gamma-aminobutyric acid receptor subunit beta): (Nematoda Life Stage, in situ reporter) PMID:25673867
- lin-29 (C2H2-type domain-containing protein;Zinc finger transcription factor lin-29): (Nematoda Life Stage, immunohistochemistry) PMID:9986728
- unc-17 (Vesicular acetylcholine transporter unc-17): (Nematoda Life Stage, in situ reporter) PMID:26705699
- egl-2 (Potassium voltage-gated channel protein eag): (Nematoda Life Stage, expression assay) PMID:32240955
- top-1 (DNA topoisomerase 1): (Nematoda Life Stage, in situ reporter) PMID:22452997

Identifier: WBbt:0004963
Synonyms: B_beta.rda
Parent terms: is a SPV; is a post-embryonic cell; part of copulatory spicule right
